# obstructive hydrocephalus

Organism: Homo sapiens
Source: Harmonizome dataset DISEASES Text-mining Gene-Disease Association Evidence Scores
Set type: disease
Association: gene-disease associations from automated text-mining of biomedical literature
Measurement: association by text-mining

Genes (49):
CRLF1, GFAP, SRGAP3, AQP4, MSI2, RND3, MSI1, SYP, NF1, ENO2, SATB2, AFP, NDUFB9, SLC7A11, RAB27A, SACS, TJP1, OR10K1, PLAT, MARK3, RASA1, MCOLN1, MSX2, BDNF, TCHH,
GDNF, MSX1, NGF, FGFR2, RICTOR, PC, OR10K2, CORT, FANCC, PRL, GJB6, ARSH, SMARCA2, MTOR, AIF1, FANCD2, MTR, DCX, TRIM37, RBFOX3, VIM, GRB2, IDH2, TNC
